immunodeficiency 31B
Rattus norvegicus, Rat Genome Database disease ontology annotations

A primary immunodeficiency disease characterized by impaired cellular responses to interferons A, B, and G resulting increased susceptibility to mycobacteria, Salmonella, and viruses that has material basis in homozygous or compound heterozygous mutation in the STAT1 gene on chromosome 2q32.2.

Identifier: DOID:0111944
Synonyms: IMD31B; IMMUNODEFICIENCY 31B, MYCOBACTERIAL AND VIRAL INFECTIONS, AUTOSOMAL RECESSIVE; predisposition to severe viral infection due to STAT1 deficiency; STAT1 deficiency, autosomal recessive; susceptibility to viral and mycobacterial infections due to STAT1 deficiency
Parent terms: is a autosomal recessive disease; is a primary immunodeficiency disease; is a Mycobacterium Infections; is a viral infectious disease
Evidence codes: ISO sequence orthology

Genes annotated directly (1):
- Stat1 (signal transducer and activator of transcription 1): ISO from OMIM; ISO from ClinVar PMID:12590259
